Organism: Homo sapiens
Source: Probes & Drugs

Targets (21):
- ADORA2A (adenosine A2a receptor): biochemical pActivity 4.64
- ADRA2B (adrenoceptor alpha 2B): biochemical pActivity 4.58
- ADRA2C (adrenoceptor alpha 2C): biochemical pActivity 4.92
- CHRM1 (cholinergic receptor muscarinic 1): biochemical pActivity 4.75
- CHRM2 (cholinergic receptor muscarinic 2): cellular pActivity 4.55
- DRD3 (dopamine receptor D3): biochemical pActivity 5.17
- GAA (alpha glucosidase): biochemical pActivity 5.05
- HA: biochemical pActivity 4.62
- HRH1 (histamine receptor H1): biochemical pActivity 4.52
- HTR2A (5-hydroxytryptamine receptor 2A): cellular pActivity 5.17
- HTR2C (5-hydroxytryptamine receptor 2C): biochemical pActivity 5.58
- KCNH2 (potassium voltage-gated channel subfamily H member 2): biochemical pActivity 6.24
- MLNR (motilin receptor): biochemical pActivity 5.43
- NR1I2 (nuclear receptor subfamily 1 group I member 2): biochemical pActivity 5.9
- PDE4D (phosphodiesterase 4D): biochemical pActivity 5.25
- PTGS1 (prostaglandin-endoperoxide synthase 1): biochemical pActivity 4.72
- PTGS2 (prostaglandin-endoperoxide synthase 2): biochemical pActivity 5.26
- S: biochemical pActivity 5.39
- SLC6A2 (solute carrier family 6 member 2): biochemical pActivity 4.68
- SLC6A3 (solute carrier family 6 member 3): biochemical pActivity 5.04
- SLC6A4 (solute carrier family 6 member 4): biochemical pActivity 4.89

Compound: umifenovir
